# PI3K pathway

Organism: Homo sapiens
Source: Enrichr library BioPlanet 2019
Set type: genes taking part in a curated pathway
Resource: https://tripod.nih.gov/bioplanet/

Genes (53):
- A1BG (alpha-1-B glycoprotein)
- AKT1 (AKT serine/threonine kinase 1)
- AKT2 (AKT serine/threonine kinase 2)
- AKT3 (AKT serine/threonine kinase 3)
- BAD (BCL2 associated agonist of cell death)
- CDKN2A (cyclin dependent kinase inhibitor 2A)
- CYTH3 (cytohesin 3)
- DAPP1 (dual adaptor of phosphotyrosine and 3-phosphoinositides 1)
- FOXO1 (forkhead box O1)
- G6PC1 (glucose-6-phosphatase catalytic subunit 1)
- GRB2 (growth factor receptor bound protein 2)
- GSK3A (glycogen synthase kinase 3 alpha)
- GSK3B (glycogen synthase kinase 3 beta)
- HRAS (HRas proto-oncogene, GTPase)
- IGFBP1 (insulin like growth factor binding protein 1)
- INPP5D (inositol polyphosphate-5-phosphatase D)
- IRS1 (insulin receptor substrate 1)
- IRS2 (insulin receptor substrate 2)
- IRS4 (insulin receptor substrate 4)
- KRAS (KRas proto-oncogene, GTPase)
- NRAS (NRAS proto-oncogene, GTPase)
- PCK1 (phosphoenolpyruvate carboxykinase 1)
- PDPK1 (3-phosphoinositide dependent protein kinase 1)
- PIK3CA (phosphatidylinositol-4,5-bisphosphate 3-kinase catalytic subunit alpha)
- PIK3R1 (phosphoinositide-3-kinase regulatory subunit 1)
- PIKFYVE (phosphoinositide kinase, FYVE-type zinc finger containing)
- PRKCA (protein kinase C alpha)
- PRKCB (protein kinase C beta)
- PRKCD (protein kinase C delta)
- PRKCE (protein kinase C epsilon)
- PRKCG (protein kinase C gamma)
- PRKCH (protein kinase C eta)
- PRKCI (protein kinase C iota)
- PRKCQ (protein kinase C theta)
- PRKCZ (protein kinase C zeta)
- PTEN (phosphatase and tensin homolog)
- RPS6KA1 (ribosomal protein S6 kinase A1)
- RPS6KA2 (ribosomal protein S6 kinase A2)
- RPS6KA3 (ribosomal protein S6 kinase A3)
- RPS6KA4 (ribosomal protein S6 kinase A4)
- RPS6KA5 (ribosomal protein S6 kinase A5)
- RPS6KA6 (ribosomal protein S6 kinase A6)
- RPS6KB1 (ribosomal protein S6 kinase B1)
- RPS6KB2 (ribosomal protein S6 kinase B2)
- RPS6KB3
- RPS6KC1 (ribosomal protein S6 kinase C1)
- SHC1 (SHC adaptor protein 1)
- SHC2 (SHC adaptor protein 2)
- SHC3 (SHC adaptor protein 3)
- SHC4 (SHC adaptor protein 4)
- SOS1 (SOS Ras/Rac guanine nucleotide exchange factor 1)
- SOS2 (SOS Ras/Rho guanine nucleotide exchange factor 2)
- YWHAQ (tyrosine 3-monooxygenase/tryptophan 5-monooxygenase activation protein theta)
